Organism: Homo sapiens
Source: Probes & Drugs

Targets (445):
- MAPK1: biochemical pActivity 5.35
- CSNK1A1L: biochemical pActivity 5.9
- CDC7 (cell division cycle 7): biochemical pActivity 7.33
- MAP4K3: biochemical pActivity 9.87
- EPHB2 (EPH receptor B2): biochemical pActivity 6.82
- MAP2K4 (mitogen-activated protein kinase kinase 4): inhibitor; biochemical pActivity 9.0
- RPS6KB1: biochemical pActivity 9.16
- RB1: cellular pActivity 7.18
- GRK6 (G protein-coupled receptor kinase 6): biochemical pActivity 7.29
- MAP3K9: biochemical pActivity 8.41
- SRPK1: biochemical pActivity 7.61
- DAPK1: inhibitor; biochemical pActivity 9.3
- TGFBR1: biochemical pActivity 5.7
- PRKACB: inhibitor; biochemical pActivity 7.48
- MYO3B: biochemical pActivity 8.1
- RPS6KA3: biochemical pActivity 8.56
- DYRK1A: biochemical pActivity 8.3
- MAP3K7: biochemical pActivity 7.18
- CYP11B2: cellular pActivity 7.96
- CCND1: biochemical pActivity 7.58
- MYLK2: biochemical pActivity 7.46
- IGF1R: biochemical pActivity 7.07; cellular pActivity 5.8
- DCLK3 (doublecortin like kinase 3): biochemical pActivity 7.77
- SIK3: biochemical pActivity 9.07; cellular pActivity 6.34
- MAP3K10: biochemical pActivity 7.9
- ERN1: biochemical pActivity 7.31
- ERBB4: biochemical pActivity 6.81
- MAPK13: biochemical pActivity 6.84
- CAMKK2: biochemical pActivity 9.7
- CDK8: biochemical pActivity 8.02
- STK32B: biochemical pActivity 7.31
- CAMK2G: biochemical pActivity 9.28
- SIK2: biochemical pActivity 9.43; cellular pActivity 7.46
- BCR: biochemical pActivity 7.1; cellular pActivity 6.91
- PAK2: inhibitor; biochemical pActivity 9.0
- NIM1K: biochemical pActivity 6.87
- PKNB: biochemical pActivity 7.06
- RIOK2: biochemical pActivity 6.41
- HIPK1: inhibitor; biochemical pActivity 5.58
- MAPKAPK5: biochemical pActivity 6.58
- CDK17: biochemical pActivity 7.02
- MARK4: biochemical pActivity 9.59
- GRK1: biochemical pActivity 7.18
- MAP3K5: biochemical pActivity 7.2
- MAP3K3 (mitogen-activated protein kinase kinase kinase 3): biochemical pActivity 7.64
- ACVR2B: biochemical pActivity 5.34
- CAMK1D: biochemical pActivity 9.25
- STK32A: biochemical pActivity 7.89
- BRSK2: biochemical pActivity 8.48
- CAMKK1: biochemical pActivity 8.92
- CDK5: biochemical pActivity 7.08
- PFMRK: biochemical pActivity 5.4
- CCNH (cyclin H): biochemical pActivity 6.04
- SRPK3: biochemical pActivity 5.76
- TERT: biochemical pActivity 5.27; cellular pActivity 5.08
- LATS1: inhibitor; biochemical pActivity 7.64
- KIF5B: biochemical pActivity 8.82
- JAK1: biochemical pActivity 8.52
- MAPK14: biochemical pActivity 6.58
- PDPK1: biochemical pActivity 8.77
- SLK: biochemical pActivity 8.04
- CCNC: biochemical pActivity 8.02
- CSNK1E (casein kinase 1 epsilon): biochemical pActivity 5.85
- MEN1 (menin 1): biochemical pActivity 5.5
- STK4 (serine/threonine kinase 4): biochemical pActivity 9.0; cellular pActivity 9.72
- CCNK: biochemical pActivity 6.78
- ITK: biochemical pActivity 7.89
- OXSR1: biochemical pActivity 6.84
- STK17A: biochemical pActivity 7.58; cellular pActivity 7.27
- MAP2K3: biochemical pActivity 8.3
- MAPK8: biochemical pActivity 6.46
- GCK: biochemical pActivity 9.2
- PRKD1: biochemical pActivity 8.22; cellular pActivity 8.1
- NEK9 (NIMA related kinase 9): biochemical pActivity 6.2
- MAST1: biochemical pActivity 6.82
- ABCB11: biochemical pActivity 4.73; cellular pActivity 4.73
- ERN2: biochemical pActivity 7.66
- MAPK7: biochemical pActivity 5.26
- FGR: biochemical pActivity 8.36
- CDK13: biochemical pActivity 7.16
- STK39: biochemical pActivity 7.6
- CDK12: cellular pActivity 7.28
- STK32C: biochemical pActivity 6.51
- CDPK1: biochemical pActivity 6.62
- MAPK10: biochemical pActivity 6.96
- AXL (AXL receptor tyrosine kinase): biochemical pActivity 8.14; cellular pActivity 8.41
- CHRM1 (cholinergic receptor muscarinic 1): allosteric modulator; biochemical pActivity 5.9
- TAOK3: biochemical pActivity 8.93
- CDK14: biochemical pActivity 6.8
- MAP2K2: biochemical pActivity 7.55
- TAB1: biochemical pActivity 7.41
- CSNK1D: biochemical pActivity 5.85
- CDK4: biochemical pActivity 7.58
- DAPK2: biochemical pActivity 8.4
- PRKAG1: biochemical pActivity 6.77
- RIOK3: biochemical pActivity 7.12
- PRKACA (protein kinase cAMP-activated catalytic subunit alpha): biochemical pActivity 8.64
- PRKCZ: biochemical pActivity 8.05; cellular pActivity 6.2
- DSTYK: biochemical pActivity 7.19
- NEK8 (NIMA related kinase 8): biochemical pActivity 7.51
- PIP4K2B (phosphatidylinositol-5-phosphate 4-kinase type 2 beta): biochemical pActivity 7.11
- CHEK2: biochemical pActivity 8.1; cellular pActivity 7.57
- EPHA1: biochemical pActivity 6.9
- WEE1: biochemical pActivity 5.8
- CSNK2B: biochemical pActivity 5.47
- RECQL: biochemical pActivity 4.45
- MAP3K6: biochemical pActivity 6.57
- CDK2: biochemical pActivity 8.82
- GAK: biochemical pActivity 7.77
- MAP3K19: biochemical pActivity 8.4
- MAP3K1: biochemical pActivity 6.36
- CCNE1: biochemical pActivity 7.81
- TNNI3K: biochemical pActivity 6.0
- MKNK2 (MAPK interacting serine/threonine kinase 2): biochemical pActivity 7.7
- TXK: biochemical pActivity 7.63
- PRKAA2: biochemical pActivity 7.92
- HIPK3: biochemical pActivity 6.46
- SGK1: biochemical pActivity 8.04
- PRKG2: biochemical pActivity 7.8
- ROCK1: biochemical pActivity 9.14
- PIP5K1A: biochemical pActivity 7.37
- HCK: biochemical pActivity 8.22
- KCNH2: biochemical pActivity 4.04
- MAP3K11: biochemical pActivity 7.7
- DDR1: biochemical pActivity 8.04
- GSK3A: biochemical pActivity 8.38
- CDK9: biochemical pActivity 8.42
- IKBKE: biochemical pActivity 9.36
- LYN: biochemical pActivity 8.89
- DYRK3: biochemical pActivity 7.75
- ABCC4: cellular pActivity 4.42
- RIPK2: biochemical pActivity 5.73
- LIMK1: biochemical pActivity 7.32
- PIK3CA: biochemical pActivity 6.4
- NTRK1: biochemical pActivity 8.74; cellular pActivity 8.51
- TEC: biochemical pActivity 7.37
- EPHB6: biochemical pActivity 6.68
- HIPK4: biochemical pActivity 6.46
- EPHA6: biochemical pActivity 7.16
- MAK: biochemical pActivity 7.59
- RIPK4: biochemical pActivity 6.96
- PNCK: biochemical pActivity 8.3
- MAPK12: biochemical pActivity 7.07
- CDK6: biochemical pActivity 7.06
- PLK1: biochemical pActivity 6.58
- MAP3K14: cellular pActivity 5.64
- TNIK: inhibitor; biochemical pActivity 8.85; cellular pActivity 7.41
- SYK: biochemical pActivity 8.7; cellular pActivity 8.7
- FGFR3: biochemical pActivity 7.78
- CHRM4: neutral; biochemical pActivity 5.3
- TNK1: biochemical pActivity 8.73
- ROS1: biochemical pActivity 9.83
- AURKB (aurora kinase B): biochemical pActivity 8.11
- PRKCI: inhibitor; biochemical pActivity 6.46
- PRKAA1: biochemical pActivity 6.77
- MATK: biochemical pActivity 6.36
- CLK4: biochemical pActivity 7.82
- MARK3: biochemical pActivity 9.33
- TAOK1: biochemical pActivity 9.24
- CCNA1 (cyclin A1): biochemical pActivity 8.85
- EPHB4: biochemical pActivity 6.71
- MAP4K5: biochemical pActivity 8.63
- DDR2: biochemical pActivity 8.83
- TIE1: biochemical pActivity 7.19
- NEK4: biochemical pActivity 7.13
- PRKCB: biochemical pActivity 8.0; cellular pActivity 7.11
- TYK2: biochemical pActivity 8.39
- MYLK4: biochemical pActivity 7.26
- MST1R: biochemical pActivity 6.68
- MAP4K4: biochemical pActivity 9.24
- CDK7: biochemical pActivity 6.04
- MAP3K2: biochemical pActivity 7.56
- PRP4K: biochemical pActivity 6.66
- CHEK1: biochemical pActivity 8.68; cellular pActivity 8.92
- PRKCQ: biochemical pActivity 8.3
- PRKD2: biochemical pActivity 7.96
- ACVR1: biochemical pActivity 6.33
- EPHA5: biochemical pActivity 7.3
- STK17B: biochemical pActivity 7.64
- CCNB2: biochemical pActivity 8.22; cellular pActivity 8.62
- CSK: biochemical pActivity 7.16
- SIK1: biochemical pActivity 8.87
- FLT3: biochemical pActivity 8.75; cellular pActivity 9.59
- MAPK15: biochemical pActivity 8.07
- ACVR1B: biochemical pActivity 6.17
- AURKA: biochemical pActivity 8.28; cellular pActivity 7.41
- PTK6: biochemical pActivity 6.56
- FGFR1: biochemical pActivity 8.05
- PKN3 (protein kinase N3): biochemical pActivity 7.94
- MAP2K6: inhibitor; biochemical pActivity 9.0
- GRK5: biochemical pActivity 7.13
- SBK3: biochemical pActivity 7.6
- PAK1: biochemical pActivity 9.27
- EPHB1: biochemical pActivity 6.89
- EPHA4: biochemical pActivity 7.22
- EPHA3: biochemical pActivity 7.51
- FYN (FYN proto-oncogene, Src family tyrosine kinase): biochemical pActivity 8.52; cellular pActivity 7.26
- MAP4K1: biochemical pActivity 8.37
- MYLK: biochemical pActivity 7.4
- PHKA1: biochemical pActivity 9.3
- CCNE2: biochemical pActivity 7.81
- TXNRD1: biochemical pActivity 7.37
- CLK2: biochemical pActivity 8.25
- CDC42BPA: biochemical pActivity 8.24
- CDC42BPG: biochemical pActivity 9.07
- FLT1 (fms related receptor tyrosine kinase 1): biochemical pActivity 7.96; cellular pActivity 7.46
- SBK1: biochemical pActivity 6.94
- MNAT1: biochemical pActivity 6.97; cellular pActivity 7.14
- LRRK2: biochemical pActivity 8.41
- CAMK2D: biochemical pActivity 9.84
- ULK2: biochemical pActivity 8.57
- PHKB: biochemical pActivity 9.3
- ALDH1A1: biochemical pActivity 4.4
- PIM3: biochemical pActivity 9.96
- MAP3K21: biochemical pActivity 5.87
- MARK2: biochemical pActivity 9.84
- DCLK1: biochemical pActivity 6.76
- BMPR1B: biochemical pActivity 6.77
- YES1: biochemical pActivity 8.48
- TLK2: biochemical pActivity 8.12
- CCNY: biochemical pActivity 7.0
- CSNK1A1: biochemical pActivity 5.85
- CDK18: biochemical pActivity 6.57
- KSR1: biochemical pActivity 5.18
- EPHA8 (EPH receptor A8): biochemical pActivity 6.79
- SNRK (SNF related kinase): biochemical pActivity 8.06
- LATS2: inhibitor; biochemical pActivity 8.09
- MET: biochemical pActivity 6.89; cellular pActivity 6.58
- PDGFRB: biochemical pActivity 8.45; cellular pActivity 9.12
- KMT2A: biochemical pActivity 5.5
- BTK: biochemical pActivity 7.63; cellular pActivity 7.0
- FES: biochemical pActivity 8.38
- EPHB3 (EPH receptor B3): biochemical pActivity 5.88
- RPS6KB2: biochemical pActivity 8.82
- STK24: biochemical pActivity 7.42; cellular pActivity 6.88
- NEK2: biochemical pActivity 6.13
- LIMK2: biochemical pActivity 6.99
- STK38: biochemical pActivity 8.68
- ERBB2: biochemical pActivity 7.06; cellular pActivity 7.22
- HUNK: biochemical pActivity 6.21
- TESK1 (testis associated actin remodelling kinase 1): biochemical pActivity 6.57
- PLK3: biochemical pActivity 6.35
- CAMK1G: biochemical pActivity 7.88
- CDK5R1: biochemical pActivity 8.62
- JAK2: biochemical pActivity 8.7; cellular pActivity 8.7
- MAPK9: biochemical pActivity 5.96
- CILK1: biochemical pActivity 7.39
- RPS6KA4: biochemical pActivity 6.92
- BRAF: biochemical pActivity 8.06
- DBF4: biochemical pActivity 7.33
- CAMK1: biochemical pActivity 8.02
- BLK: biochemical pActivity 8.58; cellular pActivity 6.4
- STK38L: biochemical pActivity 8.19
- MYO3A: biochemical pActivity 7.35
- BRSK1: biochemical pActivity 8.93
- ABL2: biochemical pActivity 7.0
- LTK: biochemical pActivity 7.49
- BMPR2: biochemical pActivity 5.8
- PASK: biochemical pActivity 7.8
- STK26: biochemical pActivity 7.26; cellular pActivity 6.85
- CRK2: biochemical pActivity 6.1
- MAP4K2: biochemical pActivity 8.69
- DYRK1B: biochemical pActivity 8.82
- PIM1: biochemical pActivity 8.0; cellular pActivity 7.28
- OSR1: biochemical pActivity 7.46
- PIM2: biochemical pActivity 8.15
- MINK1: biochemical pActivity 9.32
- PRKD3: biochemical pActivity 8.22
- CSNK1G3: biochemical pActivity 5.68
- PKD2: biochemical pActivity 6.04
- PRKCH: biochemical pActivity 8.32
- CCNB1: biochemical pActivity 8.79; cellular pActivity 7.6
- PIK3CG: biochemical pActivity 5.75
- PDK1: biochemical pActivity 9.28
- AKT2: biochemical pActivity 7.8
- PHKG1: biochemical pActivity 8.96
- CDC42BPB: biochemical pActivity 8.32
- CDK16: biochemical pActivity 7.76
- NEK7: biochemical pActivity 5.35
- PTK2B: biochemical pActivity 8.07
- TLK1: biochemical pActivity 7.57
- PI4KB: biochemical pActivity 6.34
- CIT: biochemical pActivity 6.42
- IKBKB: inhibitor; biochemical pActivity 6.57; cellular pActivity 6.31
- ALK: biochemical pActivity 8.53
- MAP2K7: biochemical pActivity 6.06
- KIT: biochemical pActivity 7.72
- CDKL3: biochemical pActivity 5.62
- STK35: biochemical pActivity 6.85
- HASPIN: biochemical pActivity 7.4
- PRKCE (protein kinase C epsilon): biochemical pActivity 9.0
- DAPK3: biochemical pActivity 8.73
- TSSK1B: biochemical pActivity 10.22
- EPHA7: biochemical pActivity 6.72
- CDKL5: biochemical pActivity 6.47
- CSNK2A2: biochemical pActivity 6.36
- CDK15: biochemical pActivity 6.58
- TAOK2: biochemical pActivity 8.14
- PAK5: biochemical pActivity 8.56
- EPHA2: biochemical pActivity 6.58
- AAK1: biochemical pActivity 8.92
- CSNK1G1: biochemical pActivity 5.85
- WNK2: biochemical pActivity 5.84
- CAMK4: biochemical pActivity 7.18
- ROCK2: biochemical pActivity 9.0; cellular pActivity 8.16
- IRAK3 (interleukin 1 receptor associated kinase 3): biochemical pActivity 7.89
- PBK: biochemical pActivity 7.26
- ULK3: biochemical pActivity 8.7
- CCND3: biochemical pActivity 7.06
- CCNB3: biochemical pActivity 8.22; cellular pActivity 8.62
- NUAK1: biochemical pActivity 8.85
- PAK3: biochemical pActivity 9.38
- PRKACG: biochemical pActivity 8.14
- AURKC: biochemical pActivity 8.25
- PDGFRA: biochemical pActivity 9.23
- NTRK2: biochemical pActivity 9.18; cellular pActivity 9.02
- MAPKAPK3: biochemical pActivity 5.54
- PRKCD: biochemical pActivity 7.9
- MAPK3: biochemical pActivity 5.18
- TTK (TTK protein kinase): biochemical pActivity 7.0
- FLT4 (fms related receptor tyrosine kinase 4): biochemical pActivity 8.48
- HIPK2: biochemical pActivity 6.48
- SRMS: biochemical pActivity 5.37
- DYRK4: biochemical pActivity 5.53
- TYRO3: biochemical pActivity 8.1
- CDK1: biochemical pActivity 8.79; cellular pActivity 7.6
- STK3: inhibitor; biochemical pActivity 9.39; cellular pActivity 9.74
- MYLK3 (myosin light chain kinase 3): biochemical pActivity 6.87
- TSSK2: biochemical pActivity 8.46
- EIF2AK2: biochemical pActivity 6.44
- GRK2 (G protein-coupled receptor kinase 2): biochemical pActivity 5.97
- MARK1: biochemical pActivity 9.38
- DYRK2: biochemical pActivity 6.8
- CCNT1: biochemical pActivity 8.12; cellular pActivity 7.77
- CCNO: biochemical pActivity 8.82
- CCDC6: cellular pActivity 8.65
- NTRK3: biochemical pActivity 9.66
- TBK1: biochemical pActivity 8.64
- CASK: biochemical pActivity 7.96
- CDKL1: biochemical pActivity 6.48
- PLK4: biochemical pActivity 8.59
- KDR: biochemical pActivity 7.97; cellular pActivity 6.82
- DMPK: biochemical pActivity 6.98
- MAP3K4: biochemical pActivity 5.92
- PAK6: biochemical pActivity 8.38
- PIK3C2G: biochemical pActivity 6.37
- CAMK2B: inhibitor; biochemical pActivity 10.0
- PRKCG: biochemical pActivity 7.96
- MAP2K5: biochemical pActivity 7.57
- BMPR1A (bone morphogenetic protein receptor type 1A): biochemical pActivity 5.43
- FGFR2: biochemical pActivity 8.31
- PLK2: biochemical pActivity 6.44
- ZAP70: covalent; biochemical pActivity 8.96; cellular pActivity 8.12
- CLK1: biochemical pActivity 7.71
- NEK5: biochemical pActivity 7.01
- MUSK: biochemical pActivity 7.07
- ACVR2A: biochemical pActivity 5.05
- PHKG2: inhibitor; biochemical pActivity 10.0
- PRKCA: biochemical pActivity 8.31
- INSR: biochemical pActivity 7.76; cellular pActivity 6.7
- FGFR4: biochemical pActivity 6.86
- PTK2 (protein tyrosine kinase 2): biochemical pActivity 7.48; cellular pActivity 7.21
- RPS6KA5: biochemical pActivity 7.7
- GRK4: biochemical pActivity 7.12
- PRKX: biochemical pActivity 8.83
- IRAK4: biochemical pActivity 8.35
- AKT1: covalent; biochemical pActivity 7.96; cellular pActivity 6.54
- DCLK2: biochemical pActivity 7.08
- NEK3: biochemical pActivity 4.32
- PEAK1: biochemical pActivity 8.57
- RPS6KA2: biochemical pActivity 8.05
- CAMK2A: biochemical pActivity 10.1
- CHUK: biochemical pActivity 7.11; cellular pActivity 7.41
- FER: biochemical pActivity 8.74
- BMP2K: biochemical pActivity 8.34
- EGFR: biochemical pActivity 7.0; cellular pActivity 7.33
- GRK3: biochemical pActivity 6.07
- MELK: biochemical pActivity 8.89
- CHRM2: allosteric modulator; biochemical pActivity 5.1
- ABL1: biochemical pActivity 7.0
- ANKK1: biochemical pActivity 6.57
- TEK: biochemical pActivity 7.18
- CLK3: biochemical pActivity 6.02
- NUAK2: biochemical pActivity 8.79
- MAPKAPK2: biochemical pActivity 6.4
- TSSK6: biochemical pActivity 6.84
- NEK11: biochemical pActivity 6.12
- PKN1: inhibitor; biochemical pActivity 9.0
- SGK2: biochemical pActivity 7.82
- STK36: biochemical pActivity 5.17
- GRK7: biochemical pActivity 8.32
- ULK1: biochemical pActivity 8.0
- SRC: biochemical pActivity 8.06; cellular pActivity 8.3
- CSF1R: biochemical pActivity 8.7
- CSNK2A1: biochemical pActivity 6.03
- KSR2: biochemical pActivity 5.4
- IRAK1: biochemical pActivity 7.4
- STK10: biochemical pActivity 9.3
- STK25: biochemical pActivity 8.48
- PRKG1: biochemical pActivity 8.48
- WNK1 (WNK lysine deficient protein kinase 1): biochemical pActivity 4.84
- CDK19: biochemical pActivity 6.72
- KARS1: biochemical pActivity 9.07
- TNK2: biochemical pActivity 7.77
- NEK1: biochemical pActivity 7.86
- RPS6KA6: biochemical pActivity 7.75
- PIP5K1C: biochemical pActivity 5.57
- MAP3K12: biochemical pActivity 6.6
- CDK3 (cyclin dependent kinase 3): biochemical pActivity 8.52
- LCK: biochemical pActivity 8.58
- PKN2: biochemical pActivity 8.6
- CDKL2: biochemical pActivity 6.29
- JAK3: biochemical pActivity 9.52; cellular pActivity 8.22
- EIF2AK4: biochemical pActivity 7.8
- NLK (nemo like kinase): biochemical pActivity 7.11
- FRK: biochemical pActivity 7.56
- MKNK1: biochemical pActivity 7.26
- CCNA2: biochemical pActivity 8.77; cellular pActivity 6.65
- AKT3: biochemical pActivity 8.0
- CCNT2: biochemical pActivity 8.42
- RIOK1: biochemical pActivity 6.89
- STK11: biochemical pActivity 7.21
- MAP3K13: biochemical pActivity 6.68
- TSSK3: biochemical pActivity 8.15
- RET: biochemical pActivity 8.34; cellular pActivity 8.9
- BMX: biochemical pActivity 7.49
- RAF1: biochemical pActivity 6.8
- PAK4: biochemical pActivity 8.15
- SRPK2 (SRSF protein kinase 2): biochemical pActivity 6.77
- NOX4: biochemical pActivity 7.15
- MAP3K15: biochemical pActivity 8.6
- INSRR (insulin receptor related receptor): biochemical pActivity 7.82
- MAPK6: biochemical pActivity 5.51
- RPS6KA1: biochemical pActivity 9.22
- STK33: biochemical pActivity 7.44
- MAPT: biochemical pActivity 5.42
- MERTK: biochemical pActivity 8.19
- STK16: biochemical pActivity 6.62
- ACVRL1: biochemical pActivity 6.07
- PHKA2: biochemical pActivity 9.3
- PRKAB1: biochemical pActivity 6.77
- SGK3: biochemical pActivity 7.14
- MAP2K1: biochemical pActivity 7.68
- GSK3B: biochemical pActivity 7.62; cellular pActivity 7.67
- CSNK1G2: biochemical pActivity 5.85

Compound: STAUROSPORINE
